GO term: negative regulation of thymocyte apoptotic process
Species: Macaca mulatta
Database: Gene Ontology annotations
Description: Any process that stops, prevents, or reduces the frequency, rate or extent of thymocyte death by apoptotic process.
Identifier: GO:0070244
Synonyms: down regulation of thymocyte apoptosis; down-regulation of thymocyte apoptosis; downregulation of thymocyte apoptosis
Parent terms: is a negative regulation of T cell apoptotic process; is a regulation of thymocyte apoptotic process
Regulates: negatively regulates thymocyte apoptotic process
Aspect: biological process
Evidence codes: IBA biological aspect of ancestor; IEA electronic annotation

Genes annotated directly (2):
- PTCRA (pre T cell antigen receptor alpha): involved in, IBA
- BMP4 (bone morphogenetic protein 4): involved in, IEA
